Organism: Caenorhabditis elegans
Source: WormBase phenotype annotations

Genes whose perturbation gives this phenotype (5):
- crh-1 (CREB homolog crh-1): (allele) WBPaper00039855
- dgk-1 (Diacylglycerol kinase): (allele) WBPaper00028886
- ttx-1 (Homeobox protein ttx-1): (allele) WBPaper00035614
- ttx-2: (allele) WB:WBVar00088275
- ttx-3 (LIM/homeobox protein ttx-3): (allele) WBPaper00035614

Phenotype: cryophilic
Animals tend to track and stay within low temperature environments.
Identifier: WBPhenotype:0000997
Parent terms: is a isothermal tracking behavior variant
